Phenotype: embryonic/larval motor neuron
Species: Drosophila melanogaster
Database: FlyBase phenotype annotations (phenotypic class, or the anatomical structure affected)
Description: Any motor neuron of the larva.
Identifier: FBbt:00007675
Parent terms: is a larval efferent neuron; is a primary motor neuron
Child terms with annotated genes: U neuron (24); abdominal segment motor neuron (16); larval external muscle motor neuron (4); larval internal muscle motor neuron (102); larval VUM motor neuron (6); larval A1-7-innervating SN motor neuron (3); larval A1-7-innervating ISN motor neuron (8)

Genes whose perturbation gives this phenotype (19):
- cpx (complexin): cpx<SH1> (third instar larval stage) PMID:30204788
- tup (tailup): tup<isl-1> (first instar larval stage) PMID:22920257
- caz (cabeza): caz<383> (third instar larval stage) PMID:27056981
- scat (scattered): scat<1> (larval stage) PMID:32747448
- raw (raw): raw<dcp-1> (third instar larval stage, conditional) PMID:31492772
- atl (atlastin): atl<2> (third instar larval stage) PMID:26906425
- CenG1A (Centaurin gamma 1A): CenG1A<Δ9> (larval stage) PMID:37470098
- VAChT (Vesicular acetylcholine transporter): VAChT<Y49N> (third instar larval stage) PMID:30204788; VAChT<14Q> (late embryonic stage) PMID:30847389; VAChT<ΔQ> (late embryonic stage) PMID:30847389
- shot (short stop): shot<unspecified> (embryonic stage) PMID:22764224
- Sh (Shaker): Sh<14> (first instar larval stage) PMID:22920257
- PolG2 (DNA polymerase gamma subunit 2): PolG2<1> (third instar larval stage) PMID:19924234
- Marf (Mitochondrial assembly regulatory factor): Marf<KO.mCherry> (larval stage) PMID:29898954
- PI31 (Proteasome inhibitor 31 kDa): PI31<S168A> PMID:31327739; PI31<KO> PMID:31327739
- PolG1 (DNA polymerase gamma subunit 1): PolG1<3> (third instar larval stage) PMID:19924234
- Sarm (Sterile alpha and Armadillo motif): Sarm<ARM-SAM> (larval stage) PMID:38099151
- Sod2 (Superoxide dismutase 2 (Mn)): Sod2<bwd> (third instar larval stage) PMID:22950046
- NaPi-III (Na[+]-dependent inorganic phosphate cotransporter type III): NaPi-III<15-1> (third instar larval stage) PMID:29259219; NaPi-III<21-4> (third instar larval stage) PMID:29259219
- futsch (futsch): futsch<N94> (third instar larval stage) PMID:29259219
- hiw (highwire): hiw<ΔN> (third instar larval stage, conditional) PMID:31492772

Further genes annotated to more specific terms (107):
- Abl (Abl tyrosine kinase)
- Ace (Acetylcholine esterase)
- Adar (Adenosine deaminase acting on RNA)
- Adf1 (Adh transcription factor 1)
- ago (archipelago)
- Alh (Alhambra)
- Ank2 (Ankyrin 2)
- Arl6IP1 (ADP-ribosylation factor-like 6 interacting protein 1)
- arm (armadillo)
- Atg7 (Autophagy-related 7)
- beta-Spec (beta Spectrin)
- brat (brain tumor)
- Ca-alpha1D (Ca[2+]-channel protein alpha[[1]] subunit D)
- caps (capricious)
- cas (castor)
- Cdk1 (Cyclin-dependent kinase 1)
- ChAT (Choline acetyltransferase)
- comm (commissureless)
- Con (Connectin)
- Cph (Chronophage)
- CycA (Cyclin A)
- CycE (Cyclin E)
- D (Dichaete)
- DAAM (Dishevelled Associated Activator of Morphogenesis)
- Delta (delta)
- dnc (dunce)
- dock (dreadlocks)
- Dr (Drop)
- Eaat1 (Excitatory amino acid transporter 1)
- Egfr (Epidermal growth factor receptor)
- eve (even skipped)
- ex (expanded)
- fand (fandango)
- Fas2 (Fasciclin 2)
- Fas3 (Fasciclin 3)
- fra (frazzled)
- ft (fat)
- fz (frizzled)
- Galphai (G protein alpha subunit i)
- gcm (glial cells missing)
- GluRIIA (Glutamate receptor IIA)
- gsb (gooseberry)
- gsb-n (gooseberry-neuro)
- gui (guillotined)
- hb (hunchback)
- Hem (HEM-protein)
- hkb (huckebein)
- if (inflated)
- IKKbeta (I-kappaB kinase beta)
- ind (intermediate neuroblasts defective)
- insc (inscuteable)
- jumu (jumeau)
- jus (julius seizure)
- kay (kayak)
- klu (klumpfuss)
- ko (knockout)
- Kr (Kruppel)
- kuz (kuzbanian)
- lbm (late bloomer)
- mam (mastermind)
- mas (masquerade)
- mats (mob as tumor suppressor)
- mid (midline)
- mir-8 (mir-8 stem loop)
- mod(mdg4) (modifier of mdg4)
- N (Notch)
- Nrg (Neuroglian)
- nub (nubbin)
- numb (numb)
- oc (ocelliless)
- orb2 (orb2)
- Pak (p21-activated kinase)
- pdm2 (POU domain protein 2)
- pins (partner of inscuteable)
- Ppt1 (Palmitoyl-protein thioesterase 1)
- prd (paired)
- pros (prospero)
- ptc (patched)
- Ptp52F (Protein tyrosine phosphatase 52F)
- pum (pumilio)
- pygo (pygopus)
- Rca1 (Regulator of cyclin A1)
- Rel (Relish)
- rho (rhomboid)
- Rho1 (Rho1)
- robo1 (roundabout 1)
- RyR (Ryanodine receptor)
- sav (salvador)
- SCAR (SCAR)
- Sema2a (Semaphorin 2a)
- side (sidestep)
- sim (single-minded)
- sli (slit)
- slp1 (sloppy paired 1)
- slp2 (sloppy paired 2)
- SoxN (SoxNeuro)
- spdo (sanpodo)
- Stacl (Stac-like)
- stg (string)
- Su(H) (Suppressor of Hairless)
- Tak1 (TGF-beta activated kinase 1)
- tey (teyrha-meyrha)
- Tl (Toll)
- trio (trio)
- vnd (ventral nervous system defective)
- wg (wingless)
- wts (warts)
